# long-chain fatty acyl-CoA hydrolase activity

Organism: Caenorhabditis elegans
Source: Gene Ontology annotations
Aspect: molecular function
Evidence codes: IBA biological aspect of ancestor

Catalysis of the reaction: a long-chain fatty acyl-CoA + H2O = a long-chain fatty acid + CoA + H+. A long-chain fatty acid has an aliphatic tail containing 13 to 22 carbons.

Genes annotated directly (2):
- C45B2.6 (phospholipase A2): enables, IBA
- ipla-7 (PNPLA domain-containing protein): enables, IBA

Identifier: GO:0052816
Parent terms: is a fatty acyl-CoA hydrolase activity
